microRNA set: GO0060535 trachea cartilage morphogenesis
Species: Mus musculus
Database: miEAA, miRWalk GO mature

microRNAs (1):
mmu-miR-7b-5p
